Influenza A virus (A/Tokyo/3/1967(H2N2)): curated Gene Ontology annotations
Source: UniProt-GOA
Evidence codes: ISS sequence or structural similarity

host cell cytoplasm (cellular component, GO:0030430)
- PA (Protein PA-X): located in, ISS

host cell nucleus (cellular component, GO:0042025)
- PA: located in, ISS
